Organism: Homo sapiens
Source: miEAA, miRWalk GO mature

microRNAs (4):
- hsa-miR-320a-3p
- hsa-miR-615-3p
- hsa-miR-204-5p
- hsa-let-7a-5p

microRNA set: GO0070295 renal water absorption
